# PMC6545035-12943 2019 1031 MOESM7 ESM.xlsx-Sheet1-Supplementary Table 5 The Significant Reduced Genes In TET1 Knockdown Cells TET1

Organism: Homo sapiens
Source: Enrichr library Rummagene transcription factors
Set type: gene sets mined from supplementary tables of open-access papers
Resource: https://rummagene.com/

Genes (56):
- ABAT (4-aminobutyrate aminotransferase)
- ABCB1 (ATP binding cassette subfamily B member 1)
- ADM2 (adrenomedullin 2)
- AGAP2 (ArfGAP with GTPase domain, ankyrin repeat and PH domain 2)
- ARG2 (arginase 2)
- ASAP3 (ArfGAP with SH3 domain, ankyrin repeat and PH domain 3)
- CCNG2 (cyclin G2)
- CHN1 (chimerin 1)
- CLEC18A (C-type lectin domain family 18 member A)
- CLEC18B (C-type lectin domain family 18 member B)
- CLEC18C (C-type lectin domain family 18 member C)
- CREBRF (CREB3 regulatory factor)
- CTH (cystathionine gamma-lyase)
- DEPP1 (DEPP autophagy regulator 1)
- FABP1 (fatty acid binding protein 1)
- FAM20A (FAM20A golgi associated secretory pathway pseudokinase)
- HPN (hepsin)
- HTR1D (5-hydroxytryptamine receptor 1D)
- ITGAL (integrin subunit alpha L)
- KDM7A (lysine demethylase 7A)
- KIF5A (kinesin family member 5A)
- LCN12 (lipocalin 12)
- LDHD (lactate dehydrogenase D)
- LGSN (lengsin, lens protein with glutamine synthetase domain)
- LRP12 (LDL receptor related protein 12)
- MAPRE3 (microtubule associated protein RP/EB family member 3)
- MBNL3 (muscleblind like splicing regulator 3)
- NDRG1 (N-myc downstream regulated 1)
- NEURL2 (neuralized E3 ubiquitin protein ligase 2)
- NUPR1 (nuclear protein 1, transcriptional regulator)
- PAQR6 (progestin and adipoQ receptor family member 6)
- PAQR8 (progestin and adipoQ receptor family member 8)
- PCK2 (phosphoenolpyruvate carboxykinase 2, mitochondrial)
- PLPP7 (phospholipid phosphatase 7 (inactive))
- PPL (periplakin)
- RAB26 (RAB26, member RAS oncogene family)
- RAB43 (RAB43, member RAS oncogene family)
- RAPGEFL1 (Rap guanine nucleotide exchange factor like 1)
- SEC31B (SEC31 homolog B, COPII component)
- SLC6A9 (solute carrier family 6 member 9)
- SULT2A1 (sulfotransferase family 2A member 1)
- TCP11L2 (t-complex 11 like 2)
- TMEM37 (transmembrane protein 37)
- TNS1 (tensin 1)
- TP53INP1 (tumor protein p53 inducible nuclear protein 1)
- UGT2B10 (UDP glucuronosyltransferase family 2 member B10)
- UGT2B11 (UDP glucuronosyltransferase family 2 member B11)
- UGT2B15 (UDP glucuronosyltransferase family 2 member B15)
- UGT2B17 (UDP glucuronosyltransferase family 2 member B17)
- UGT2B28 (UDP glucuronosyltransferase family 2 member B28)
- UGT2B4 (UDP glucuronosyltransferase family 2 member B4)
- UGT2B7 (UDP glucuronosyltransferase family 2 member B7)
- ULBP1 (UL16 binding protein 1)
- ULBP2 (UL16 binding protein 2)
- ULBP3 (UL16 binding protein 3)
- VLDLR (very low density lipoprotein receptor)

Study: PMC6545035
